hyperforin dicyclohexylammonium
Homo sapiens, Harmonizome dataset CTD Gene-Chemical Interactions

Link: http://ctdbase.org/detail.go?type=chem&acc=C559745
Set type: chemical
Association: gene-chemical associations by manual literature curation
Measurement: association by literature curation

Genes (13):
- BBC3 (BCL2 binding component 3)
- BCL2 (BCL2 apoptosis regulator)
- BCL2L1 (BCL2 like 1)
- BCL2L11 (BCL2 like 11)
- BID (BH3 interacting domain death agonist)
- BOK (BCL2 family apoptosis regulator BOK)
- CASP3 (caspase 3)
- CASP8 (caspase 8)
- CASP9 (caspase 9)
- CDKN1B (cyclin dependent kinase inhibitor 1B)
- CYCS (cytochrome c, somatic)
- MCL1 (MCL1 apoptosis regulator, BCL2 family member)
- TP53 (tumor protein p53)
